GO term: fumarate hydratase activity
Species: Sus scrofa
Database: Gene Ontology annotations
Description: Catalysis of the reaction: (S)-malate = fumarate + H2O.
Identifier: GO:0004333
Parent terms: is a hydro-lyase activity
Aspect: molecular function
Evidence codes: EXP inferred from experiment; IDA direct assay; IEA electronic annotation; ISS sequence or structural similarity

Genes annotated directly (1):
- FH (fumarate hydratase): enables, EXP PMID:21498518; IDA (has input fumarate(2-); has output (S)-malate(2-)) PMID:21498518; IEA; ISS
